Gene list: Emotional Disturbances
Species: Homo sapiens
Database: Harmonizome dataset DisGeNET Gene-Phenotype Associations
Link: https://www.disgenet.org/browser/0/1/0/C0013985
Set type: phenotype
Association: gene-phenotype associations curated from genetic association studies
Measurement: genetic association by data aggregation from genome-wide association and other genetic association studies

Genes (7):
- BDNF (brain derived neurotrophic factor)
- CNR1 (cannabinoid receptor 1)
- CRH (corticotropin releasing hormone)
- DRD2 (dopamine receptor D2)
- MAOA (monoamine oxidase A)
- SLC6A4 (solute carrier family 6 member 4)
- TPH2 (tryptophan hydroxylase 2)
